Organism: Drosophila melanogaster
Source: FlyEnrichr library GO Biological Process GeneRIF Predicted zscore
Set type: genes predicted for the term from their co-expression with genes already linked to it

Genes (91):
RyR, Mmp2, nompC, Calx, DopEcR, p38a, pasha, DMAP1, CHMP2B, GATAe, NaCP60E, PGRP-LB, scb, bab2, su(Hw), bs, trio, na, Lfg, Or83c, Gr2a, Socs36E, oxt, slo, Burs,
trbl, Fife, Khc-73, tutl, p53, dnr1, Ets21C, RhoGAP100F, Gr33a, Itgbn, esg, shrb, LIMK1, PGRP-LA, stck, Spn42Da, GluClalpha, zip, Syb, Vps2, oc, Ssk, pirk, botv, Ca-alpha1D,
mon2, ras, GEFmeso, unc80, rtp, puc, qvr, cac, DCTN1-p150, EndoA, Pvr, Letm1, Gadd45, Or49a, siz, ssx, Nmdar1, PGRP-LF, Piezo, Srrm1, hppy, Ir84a, dia, Rab1, sli,
Fur1, syd, flfl, Asx, upd3, AMPKalpha, sky, Galphaf, l(2)gd1, sca, Sox21a, Myo31DF, boss, Mlc-c, Vav, AP-2alpha

Set: response to amino acid (GO:0043200)
